# Loop progenitor cell, Kidney

Organism: Homo sapiens
Source: CellMarker 2.0
Tissue: Kidney
Condition: normal

Marker genes (3):
- HMGB2 (high mobility group box 2): experiment (PMID 35032430)
- TOP2A (DNA topoisomerase II alpha): experiment (PMID 35032430)
- UBE2C (ubiquitin conjugating enzyme E2 C): experiment (PMID 35032430)

Papers: SARS-CoV-2 infects the human kidney and drives fibrosis in kidney organoids. Cell stem cell 2022 (PMID 35032430)
